MRX12 (Saccharomyces cerevisiae): relations recorded in curated interaction databases

MRX12 interacts with ADA2 (IntAct/BioGRID) [PMID 18719252]; CCR4 (BioGRID) [PMID 29158339].